Delayed brainstem auditory evoked response conduction time
Homo sapiens, Human Phenotype Ontology gene annotations

An abnormal increase (delay) in the conduction time of the brainstem auditory-evoked response.

Identifier: HP:0004466
Parent terms: is a Abnormal auditory evoked potentials

Genes with this phenotype in their diseases (6):
- CTSA (cathepsin A): brain small vessel disease 6 with leukoencephalopathy (OMIM:621394, 1/1)
- GALC (galactosylceramidase): Late-infantile/juvenile Krabbe disease (ORPHA:206443, frequent); Adult Krabbe disease (ORPHA:206448, occasional); Infantile Krabbe disease (ORPHA:206436, frequent)
- HIKESHI (heat shock protein nuclear import factor hikeshi): leukodystrophy, hypomyelinating, 13 (OMIM:616881, 1/1)
- HYCC1 (hyccin PI4KA lipid kinase complex subunit 1): leukodystrophy, hypomyelinating, 5 (OMIM:610532, 7/10)
- PSAP (prosaposin): Infantile Krabbe disease (ORPHA:206436, frequent)
- SH3TC2 (SH3 domain and tetratricopeptide repeats 2): Charcot-Marie-Tooth disease type 4C (OMIM:601596)
